amelogenesis imperfecta type 1K
Rattus norvegicus, Rat Genome Database disease ontology annotations

An amelogenesis imperfecta characterized by hypoplastic enamel of all teeth that has material basis in heterozygous mutation in the SP6 gene on chromosome 17q21.

Identifier: DOID:0060945
Synonyms: AI1K; amelogenesis imperfecta, hypoplastic type IK; amelogenesis imperfecta, type IK
Parent terms: is a autosomal dominant disease; is a amelogenesis imperfecta
Evidence codes: ISO sequence orthology

Genes annotated directly (1):
- Sp6 (Sp6 transcription factor): ISO from OMIM
